Organism: Homo sapiens
Source: Harmonizome dataset GO Biological Process Annotations 2015
Set type: biological process

Genes (251):
A2M, ACOD1, ADAM8, ADAR, AIM2, AP1G1, ARRB2, ATF1, ATF2, BCL10, BIRC2, BIRC3, BTK, CACTIN, CADM1, CARD9, CASP8, CCL5, CD14, CD1D, CD226, CD36, CD86, CDC37, CDK1,
CGAS, CHUK, CLEC7A, CNPY3, COCH, COLEC12, CR1, CREB1, CRTAM, CTSB, CTSK, CTSL, CTSS, CYLD, DHX58, DMBT1, DUSP10, DUSP3, DUSP4, DUSP6, DUSP7, ELK1, ERAP1, EREG, FADD,
FCN1, FFAR2, FGR, FOS, HCK, HLA-E, HPX, HSP90AB1, HSP90B1, HSPD1, IFI16, IFIH1, IFNA10, IFNA14, IFNA16, IFNA17, IFNA2, IFNA21, IFNA4, IFNA5, IFNA6, IFNA7, IFNA8, IFNAR1, IFNAR2,
IFNB1, IFNG, IFNGR1, IFNGR2, IFNK, IKBKB, IKBKE, IKBKG, IL12A, IL12B, IL21, INS, IRAK1, IRAK2, IRAK3, IRAK4, IRF1, IRF3, IRF7, ITCH, ITGAM, ITGB2, JAK1, JAK2, JUN,
LAG3, LAMP1, LBP, LGMN, LILRB1, LSM14A, LY96, MAP2K1, MAP2K2, MAP2K3, MAP2K4, MAP2K6, MAP2K7, MAP3K1, MAP3K7, MAPK1, MAPK10, MAPK11, MAPK14, MAPK3, MAPK7, MAPK8, MAPK9, MAPKAPK2, MAPKAPK3,
MARCO, MAVS, MED1, MEF2A, MEF2C, MICA, MMP2, MUL1, MYD88, MYO1F, NCR1, NCR3, NECTIN2, NFKB1, NFKB2, NFKBIA, NFKBIB, NLRC4, NLRC5, NLRX1, NOD1, NOD2, NR1H2, NR1H3, OTULIN,
PARP9, PELI1, PELI2, PGLYRP1, PGLYRP2, PGLYRP3, PGLYRP4, PIAS1, PIK3AP1, PIK3C3, PIK3R4, PIK3R6, PLSCR1, POLR3B, POLR3C, POLR3D, POLR3F, POLR3G, PPARG, PPP2R5D, PRKCE, PTPN1, PTPN11, PTPN2, PTPN22,
PTPN6, PVR, PYCARD, REG3G, RELA, RFTN1, RIGI, RIPK1, RIPK2, RIPK3, RNF135, RPS19, RPS27A, RPS6KA1, RPS6KA2, RPS6KA3, RPS6KA5, S100A14, SAMHD1, SARM1, SERPINB4, SERPINB9, SERPING1, SH2D1A, SH2D1B,
SIN3A, SOCS1, SOCS3, STAT1, STAT2, STAT5A, STAT5B, STING1, SUMO1, TAB1, TAB2, TAB3, TANK, TBK1, TICAM1, TIRAP, TKFC, TLR1, TLR10, TLR2, TLR3, TLR4, TLR5, TLR6, TLR7,
TLR8, TLR9, TNFAIP3, TNIP1, TNIP2, TNIP3, TRAF3, TRAF6, TRAFD1, TRIL, TRIM5, TXK, TYK2, TYRO3, UBA52, UBB, UBC, UBE2D1, UBE2D2, UBE2D3, UBE2N, UNC93B1, USP18, WNT5A, XIAP,
ZBP1

Gene list: regulation of innate immune response
Any process that modulates the frequency, rate or extent of the innate immune response, the organism's first line of defense against infection. (Gene Ontology, GO_0045088)
Link: http://amigo.geneontology.org/amigo/term/GO:0045088
